microRNA set: CDX4
Species: Homo sapiens
Database: miEAA, miRTarBase mature

microRNAs (1):
hsa-miR-335-5p
